Organism: Bos taurus
Source: Gene Ontology annotations
Aspect: biological process
Evidence codes: IEA electronic annotation; ISS sequence or structural similarity

Genes annotated directly (1):
- RAC1 (Rac family small GTPase 1): involved in, IEA; ISS

Genes annotated directly: involved in, IEA (5):
- ACVRL1 (activin A receptor like type 1)
- GDF2 (growth differentiation factor 2)
- IL17A (interleukin 17A)
- NPHP1 (nephrocystin 1)
- NPHP4 (nephrocystin 4)

GO term: positive regulation of bicellular tight junction assembly
Any process that activates or increases the frequency, rate or extent of tight junction assembly.
Identifier: GO:1903348
Synonyms: positive regulation of tight junction formation; up regulation of tight junction assembly; up regulation of tight junction formation; up-regulation of tight junction assembly; up-regulation of tight junction formation; upregulation of tight junction assembly
Parent terms: is a positive regulation of cell junction assembly; is a regulation of bicellular tight junction assembly
Regulates: positively regulates bicellular tight junction assembly
